Disease: Anxiety neurosis (finding)
Species: Homo sapiens
Database: DisGeNET, curated associations
UMLS: C1279420
Class: Mental or Behavioral Dysfunction

Associated genes (44):
- DRD2 (dopamine receptor D2): score 0.31; CTD; 2 papers
- PAM (peptidylglycine alpha-amidating monooxygenase): score 0.31; CTD; 1 papers
- SLC6A4 (solute carrier family 6 member 4): score 0.31; CTD; 1 papers
- TNF (tumor necrosis factor): score 0.31; CTD; 1 papers
- ADORA2A (adenosine A2a receptor): score 0.30; CTD; 4 papers
- APP (amyloid beta precursor protein): score 0.30; CTD; 1 papers
- CACNA1C (calcium voltage-gated channel subunit alpha1 C): score 0.30; CTD; 1 papers
- CHRNA5 (cholinergic receptor nicotinic alpha 5 subunit): score 0.30; CTD; 2 papers
- CHRNB2 (cholinergic receptor nicotinic beta 2 subunit): score 0.30; CTD; 1 papers
- CNR1 (cannabinoid receptor 1): score 0.30; CTD; 2 papers
- CRH (corticotropin releasing hormone): score 0.30; CTD; 11 papers
- CRHR1 (corticotropin releasing hormone receptor 1): score 0.30; CTD; 2 papers
- CRHR2 (corticotropin releasing hormone receptor 2): score 0.30; CTD; 1 papers
- CRP (C-reactive protein): score 0.30; CTD; 1 papers
- DNMT1 (DNA methyltransferase 1): score 0.30; CTD; 1 papers
- FMR1 (fragile X messenger ribonucleoprotein 1): score 0.30; CTD; 1 papers
- FOS (Fos proto-oncogene, AP-1 transcription factor subunit): score 0.30; CTD; 1 papers
- GABRA2 (gamma-aminobutyric acid type A receptor subunit alpha2): score 0.30; CTD; 1 papers
- GLO1 (glyoxalase I): score 0.30; CTD; 1 papers
- GNB1 (G protein subunit beta 1): score 0.30; CTD; 1 papers
- GRM8 (glutamate metabotropic receptor 8): score 0.30; CTD; 1 papers
- HTR7 (5-hydroxytryptamine receptor 7): score 0.30; CTD; 1 papers
- IFNA2 (interferon alpha 2): score 0.30; CTD; 1 papers
- MAPT (microtubule associated protein tau): score 0.30; CTD; 1 papers
- MDK (midkine): score 0.30; CTD; 1 papers
- MECP2 (methyl-CpG binding protein 2): score 0.30; CTD; 1 papers
- MIF (macrophage migration inhibitory factor): score 0.30; CTD; 1 papers
- NPY (neuropeptide Y): score 0.30; CTD; 1 papers
- NPY1R (neuropeptide Y receptor Y1): score 0.30; CTD; 1 papers
- OXT (oxytocin/neurophysin I prepropeptide): score 0.30; CTD; 1 papers
- SERPINA1 (serpin family A member 1): score 0.30; CTD; 1 papers
- SLC6A3 (solute carrier family 6 member 3): score 0.30; CTD; 1 papers
- TG (thyroglobulin): score 0.30; CTD; 1 papers
- UCN (urocortin): score 0.30; CTD; 1 papers
- EOMES (eomesodermin): score 0.30; CTD; 1 papers
- CARTPT (CART prepropeptide): score 0.30; CTD; 1 papers
- MAGI2 (membrane associated guanylate kinase, WW and PDZ domain containing 2): score 0.30; CTD; 1 papers
- RAI1 (retinoic acid induced 1): score 0.30; CTD; 1 papers
- DISC1 (DISC1 scaffold protein): score 0.30; CTD; 1 papers
- SHANK1 (SH3 and multiple ankyrin repeat domains 1): score 0.30; CTD; 1 papers
- DIXDC1 (DIX domain containing 1): score 0.30; CTD; 1 papers
- TAFA2 (TAFA chemokine like family member 2): score 0.30; CTD; 1 papers
- MIR34A (microRNA 34a): score 0.30; CTD; 1 papers
- NPS (neuropeptide S): score 0.30; CTD; 2 papers
